Organism: Sus scrofa
Source: TISSUES (Jensen lab), experiments channel; confidence from 1 to 5 (part 1 of 3)
Aspect: BrendaTissueOBO
Further genes annotated only to more specific terms: 1688

Genes annotated directly: confidence 1, FAANG (5925):
LDB1 RFK BLTP2 PLCD1 IGSF8 NDUFB2 FAF1 IAH1 FNIP1 PLEC SOAT1 GPD1L CLMB JTB UHMK1 PRPF31 MRM3 JADE2 HELLS ATP6V0D1 CCNB2 SERGEF POLR2F SERTAD3 CCL8
ODR4 ABTB1 AEBP1 FXYD2 XYLT2 CHMP2B FAS SLC25A13 MSS51 USP34 SLC4A11 LZTS2 MSH6 SLU7 PCM1 ATP8A1 SLC25A28 KIF5B TWF1 CREB1 WRN CAMSAP1 TFDP1 BTAF1 LMF1
ADRB2 RGP1 ITGA8 IFT52 TP53I13 ATP1B1 RELL1 MTMR14 PYGB PEX5 G2E3 PHC3 RAB35 FCRLA CNPPD1 BNIP2 VAPA DNAJC1 TRRAP B3GLCT ABCB8 CAV2 BBOX1 NRROS MAPKBP1
STX2 MMS22L SRC MED25 SFSWAP PLSCR3 RARRES2 ATF7IP ZNF70 SART3 ANKRD52 LAMTOR1 MXD4 TAOK3 WDR74 CLGN ITGAV ZBTB7A SLC39A13 CBX2 AHCYL2 TCF4 CYSLTR2 POP5 RCBTB2
DTX1 LYPLA2 UNG TRBV27 FLAD1 RIPOR1 COPS7A ANKMY2 SGPL1 CUTC PGP HNRNPLL LOC100626318 SETD7 CRYZL1 YIPF1 UBE2D4 ATG16L1 ZNF202 ZNF205 METTL2A GET3 OXCT1 RAB3D PSMC3IP
BRD4 IZUMO4 FBXO5 PVRIG SAAL1 USP15 LRRC14 USP46 NCK2 MPZL1 KAT2B POLD2 TEN1 MON1B KIAA0586 ACAP2 ACADS SLC8A1 C5orf51 SENP3 DEF6 FBXO22 DLST S100PBP STRIP1
GTF2A1 RBBP6 VTI1B RIC8B CREBRF ANGPT2 SRM RNLS A0A287A084_PIG FMNL3 COQ9 NADK2 INTS14 MCOLN2 GSR PDPN LUM AKT1S1 VAMP2 NARF DPCD CSTF1 PLK4 MED17 ACOT8
MROH1 POLK ANKRD12 HAUS6 FAR1 SLC25A39 MARCHF5 CNOT8 LIMD1 MATN2 IKBKB A0A5G2R0P8_PIG GAR1 ECHDC1 GRAMD1A POC1A TMEM248 TMEM43 CASP9 ATN1 ATG9A PRMT3 GRIA1 PRP4K PARL
TBC1D24 RUNX3 MAP2K7 SLC75A1 ABCA1 PDCD11 NAGA MAPK8 AIG1 STX11 PANK3 SPECC1L RNF157 NCAPD2 CKAP2L RELB LRRC8B BCAM C2orf49 A4GALT CPSF2 PPIE MATK RCAN3 E2F3
MAGOHB SSX2IP RYBP PLEKHG3 TSTD3 PFKL TRPV2 ASB3 CC2D1A STAM DYRK2 HDAC7 DERL3 HYLS1 SLCO2A1 F5 TMEM140 ERF TMEM243 CADM4 K7GNK3_PIG TMX1 IGFBP5 GCA FBXO11
LOC100516957 NCF2 STRADA MIER1 SLC16A1 C5orf34 DAPK1 L3MBTL2 RALB PAPSS2 OPA1 MEOX2 MRE11 TMEM135 SLAMF1 MRPS31 ALDOC GPR132 THOC6 AVL9 LRRC45 ZSCAN12 SPNS2 CAMK1 UCHL5
LOC106506400 LFNG NEURL4 GBE1 SMARCAL1 TSN TUBGCP2 SCD5 ABRAXAS2 PFDN4 SRFBP1 PRSS23 SLC50A1 FBXL3 ATRN LOC100516085 RABEP1 TSPAN33 PLD2 ZNF280B DIS3L2 CCDC107 NUF2 CYTH2 UBA7
PTPRA CHST13 RRS1 ZBTB44 PAG1 ERO1A CCNG2 MRPL47 FUCA2 CTDSPL2 EBF1 BIN3 MIGA2 BHLHA15 STAU2 PTGIS PSEN2 FCHO1 LDLRAD4 ANKRD46 AXIN1 SPTLC2 RNF138 RDH14 CALHM6
CDC6 GBA1 ARHGEF16 BPHL NPR2 TXNDC9 GCHFR FANCD2 DHX38 HMOX1 DHX35 HARS1 TBC1D7 SMG5 POLR3D ISG15 PIK3IP1 LATS1 DDX46 SYNE3 CALU ADGRA2 LANCL2 ASTE1 EXO1
CHERP SCNM1 SLC30A1 CIITA NEK9 MCM3 ZNF333 ZNF398 CDCA5 LAMB3 ZMYND8 IRAK2 CEP164 VAMP4 DHX36 PALLD LCOR NAA25 TNPO2 MKRN2 TTI1 POGZ MRM1 NOC2L HECW1
PTCD2 PYROXD1 ACACA KCTD5 VPS13A KIAA1191 SKAP2 ZC3H7A CORO1C CENPK SUCLA2 DTWD1 RIPK2 PRPSAP2 ALPK1 NXPE3 EID1 MAP3K14 TOR3A TMEM14A MEGF8 PTPRK CACUL1 FRA10AC1 NEK1
LRP11 ICOS FAM43A DENND4B NMT1 LTBP1 LOC100152566 ECSCR SIRT7 GNA12 SRP54 KIT KCNK6 EFR3A APMAP RIT1 CCR6 SBSPON ANKRD42 RAB11A RNF11 WASL AEN TAPBPL DDX47
SLC38A10 TWSG1 FAM13B ZNF692 PRR5 LGALS9 PARP8 IL6R PRDM2 CAPN7 IKBKE PMEPA1 ING2 PDAP1 USP38 TPST1 MED13L EML2 PHF13 PPTC7 PCED1B FEM1A INTS6 BFAR NDUFB10
IPO9 HYAL2 AUH DDX49 AKAP11 MAGI3 NR5A2 MRPL35 ABHD13 CEP135 DHX34 HACE1 TAMALIN HOXB7 OAZ2 SLC37A1 IL18R1 RUFY1 KMT2A FAM177A1 LOC100738822 NAA38 COMMD8 GBA2 TBCK
EXOC3 C1QB GSE1 CLEC16A TCP11L1 TRAPPC4 UBTD1 SNCG DCTN3 PAN3 PRPSAP1 ZBTB24 FOXN2 EMC1 C14orf119 SUGCT REL SP2 ACO1 CYREN RBPJ ACLY SLC25A38 RAMAC ARB2A
HIRIP3 STAT5A SLC66A3 USP25 ATG4C DCP1A NPEPL1 FAM171A1 TSPOAP1 ZEB2 XPO4 SUFU LOC100520329 F11R CAMK2G MCAT PLEKHA3 ACE MYEF2 F1RYH2_PIG CLK4 KIFAP3 RCC1L YJU2 SMPDL3A
EXTL3 BLVRB RORA SPAG9 PUM1 NUP93 ANKRD17 HSPA14 CSNK2A2 GATM MTBP COL1A1 FOXK1 ABL1 RCBTB1 SLC3A2 ANAPC1 SLC29A1 GSKIP PYCARD SLC9A1 SLC39A9 POFUT1 SELENBP1 DDX27
FAAP100 ACOX1 ATG16L2 SF3A1 CMIP DALRD3 CENPE MTAP IL6ST WDR43 RAB4A TOR1A CHAF1B ASAP2 SYNRG TEX9 STX12 NUBP1 UBE3B ZNF354B SAXO6 RB1CC1 GTPBP10 LPIN1 TMEM106B
SLC2A6 RAB13 FAM204A LOC100514068 ZC3H13 SCAF4 MED30 HAUS4 BUD13 CHORDC1 RASA1 USP37 PLCB3 SLC38A2 SATB1 ITGAM INO80E VWF SH3GLB2 PLXNC1 JMJD6 RPL7L1 PDS5B MOCS2 GLYR1
LMTK2 MCRIP2 HSPB8 E2F1 TRIM37 PRKCQ MED31 SHFL K7GRN6_PIG GAS6 GLO1 TYW1 CCDC80 PICALM PEX13 POLR2B MRS2 ZNF250 TMEM65 ERICH1 KATNA1 EGLN3 ZNF395 STX1B KIF14
ERLIN2 LOC100513362 FBXO21 NFE2L3 MGAT3 GOSR1 SFR1 KLHL28 B4GALNT2 POLR2I EMB NSMCE4A PCBD1 LTBR CABLES2 NACC1 ANKFY1 TCF25 BCL7B RNF141 HMGCS1 RANBP6 I3LSZ9_PIG APTX CREBZF
EXOSC9 ADAM8 GSDMD BBS7 LIN37 USP24 GDAP2 MSRB1 EZH2 NUP188 MX1 TGDS KATNBL1 MMUT LOC100737768 SP110 POLA2 ANKLE2 SEC24A CLUH DHRS4 PDIA5 SLC25A26 LOC102161654 IRF2BP1
PTPRJ PRSS55 ACBD3 TULP4 BCL11A ZBTB2 ZNF335 PI4KA CERS4 MUS81 KLRD1 COPS3 NAA40 TECR SCYL1 CDC25A TMEM175 C5orf15 PSMD12 NT5DC1 CDK11 C2H11orf98 PTPRM HYI TRAPPC8
PAICS TMEM70 SLMAP CLSTN1 C15orf39 FXN SFXN1 SLC41A1 EGR2 TMEM39A PDLIM3 MKLN1 APOBEC3B RERE ZNF263 IDO1 TMEM165 ASF1A NAAA TMEM38B GFM1 GSAP CFLAR CCNE2 LRRK1
CWF19L2 KAT6A TATDN2 UBOX5 CNN1 TSC22D4 ZNF410 SYS1 PARP9 RUBCN GCNT1 SP1 SNTB1 MRPL2 TMBIM1 SRPK2 DIPK2A SLC35A3 SEC14L1 SCAMP2 ANTKMT ABHD2 ZNF511 SEMA3F BAZ1A
UNC45A ZCCHC2 DOCK1 VPS51 SETX AGAP3 THTPA FGD5 HIBADH HOMER3 CPPED1 PNPT1 HYKK NRAS NOC3L ZNF318 ATXN7L1 COL18A1 MLXIP CTNNBL1 FUCA1 ANO10 ZNF436 TFDP2 TFEB
DHX58 WDHD1 DDX18 HAGH ZDHHC13 COPB1 DNAJB4 DYM BLZF1 SSPN CDK5RAP2 NAXE CDC40 AZI2 C4BPB LGALS8 TESK2 DELE1 COA7 SMPD1 PSMD1 ECI2 PPP4R1 TCP11L2 SPG7
PARP16 SENP5 DENND4A SLC35E1 PFKM CLASP2 TPPP3 TSPAN12 ATG7 GFPT1 CBR4 ACAA2 EDC3 PPFIBP1 THAP11 GALK2 BRWD1 ALCAM USO1 ATOSB ZNF451 CERS5 NLRC5 TONSL SNX27
ACTR1B RABGAP1 STXBP6 RNF167 A0A480RQR3_PIG BIN2 RAB6A TLNRD1 PFN2 RMP64 MRPS2 MOSPD3 PLEKHM2 CREM TSR3 USP12 FMO1 PATZ1 CSF2RB TIPE2 NME6 ANTXR2 CFAP97 SLC30A5 DSCC1
NF2 PLIN2 XCL1 CCDC43 NISCH ETV3 YIF1B RPRD2 MGAT4A U2SURP ARL4D ERO1B TMBIM4 SMIM26 RAB29 ZNF217 SEC24D LOC102162880 ASB1 FBXL19 NFKBID AMFR TXNRD2 BACC1 SCO2
ZNF609 A0A286ZP42_PIG SOCS3 FBXO4 ARIH2 DCTN1 ZZZ3 PMS2 ZNF329 VPS53 PLD4 GPR55 CEP57 PRKAG2 NUDT1 PRMT2 UROS RBM12B NAPB TTL TRIM59 RNASEH1 USP8 CDC42BPA NTN4
FURIN MRC1 S100A9 TTC38 FES PHTF2 DMAC2 TMEM71 BCL2L1 MDFIC ZDHHC20 TIMM29 RFESD DENR SOCS4 MRPL12 TMEM170A STARD10 C12orf4 HPS4 DET1 SMAD2 GPATCH4 TADA3 MGMT
HS2ST1 NEK6 BLMH STK24 CBX8 EXT2 BCAT1 SLC25A29 IPO11 CD82 UFL1 ATOSA HIVEP2 HSD17B12 ZNF655 RIOK1 AFDN TRABD NR1D2 SLC25A12 RHBDD2 CREBBP DNAJB1 FAM168A TTC4
SIRT6 PIGO TEFM GGT5 USP21 RCE1 DIMT1 EIPR1 CCNF PIK3CD SH3BGRL2 MALT1 FBXO42 DDX54 NEK2 EFNA1 MIDN UQCC2 DIPK1A GTSE1 DGKA EML3 CD93 RNF170 PTPN22
SP4 GJA4 KIF2C TSLIG3A NOL8 PCBD2 RUVBL1 TXNDC15 FAM110A ITGAE INTS7 THOC3 CITED2 DNAJC2 NOL6 MARCHF8 A0A287BS73_PIG ATRAID CCR5 CEMIP2 LMBRD2 BRMS1 TAF3 MGA RNF13
A0A5G2R996_PIG JCAD PIGT DSN1 TNFRSF4 AHCYL1 SP3 DERA TBX21 RANBP9 LOC100620339 MITD1 RTF1 PNPLA8 ARHGEF3 NRM ACYP1 ALDH6A1 LOC100524737 TRIP12 MAPKAPK2 CNOT4 NCAPH BAP1 DENND1B
RASSF1 FBXW11 ARFGEF2 DBF4 VWA1 C1orf198 DOK1 HID1 PPP1R16B KIF11 INPP5A STAMBPL1 UROD SERPINB1 SPR OSBPL1A THRA NTMT1 DHX37 RARS1 FOXN3 AKR7A2 KLHL20 SORBS1 RGCC
RAD51AP1 PRKAG1 ERC1 CDC123 CDC5L ELOVL5 FPGS RPS27L GRAP2 MICAL1 CISD3 BARD1 FASTKD5 DCLRE1C RFFL CDC16 SLC52A2 SGCA ARHGAP21 ECM2 RCN3 LOC102167351 KRI1 FCRL5 FDFT1
ABCG1 LIN52 COMMD10 ATG2B SEC63 LRRC42 BACH2 RIDA PMF1 LOC100127131 TPK1 EIF2AK3 ZAP70 MYLK MLH3 BDP1 HSF2BP RBCK1 VIPAS39 KBTBD4 SNIP1 RIOK3 RBM22 SLC39A7 EMC10
MCM8 PELP1 CCDC149 POLR2M MARS1 RSAD2 MDM2 LOC100622590 METAP2 ANKRD13D STXBP1 LOC100624467 NPR1 DEDD2 MED6 UBA3 ZFYVE27 RBM14 EMILIN1 GLMN FCER2 DGCR8 SIK1 NCEH1 MAP3K10
ZNF740 MAP1LC3A CLIP1 ADPRS SIGMAR1 DDX51 EXOSC7 CLCN3 CLP1 CLSPN MRPS14 GAREM1 DNAJB6 LMCD1 PAK1 BAMBI INPP4B ZC3HAV1 RRAS SNTA1 RALGAPA1 NUDT17 CAVIN3 EPB41L3 MTA3
RMND1 YIPF2 STX17 DCPH1 L3MBTL3 ATF2 SNAP29 TTLL1 TMEM120A NAF1 ATXN3 SLC12A2 AGPAT2 HLCS SPN FBXO3 FASTKD4 COMMD4 FBXO10 SIGIRR TAF1B PCGF2 DPH6 HES6 GAK
SNUPN RAD54L LRRC61 RIC8A ICMT GNPTAB MIA3 SRP19 ZNF558 CASP3 DAXX TMEM259 TRMT6 HDGFL3 SPAG5 POLR3B RAD50 FCRL4 ACTL6A ABCG2A NBEAL2 SNX20 TADA1 GNPDA1 THUMPD2
MAP3K4 HECTD1 ZFPL1 ORC2 CRYAB TARBP1 ARHGAP1 F1S1S3_PIG DCP2 HOPX THUMPD3 STAT5B FOXK2 C19orf54 POLH CYTH4 PCYT1A CKS2 AGPAT3 SPART CNST LOC102164641 ALG5 FAM20B ABCA7
BZW2 DRAM1 LRRC58 UBXN6 CTTNBP2NL IFIT5 CCDC71L PRKD2 ANAPC7 SCN1B EXOSC10 OGG1 COASY MANBAL KCTD6 UBTF MED15 CTLA4 NPAT OSMR DOP1A MARK3 GOLGA5 AGTRAP MRPS11
DPP7 ALKBH5 PSEN1 CTDNEP1 OAF GTF2H2C LONRF1 MACROD1 GTPBP8 ZHX2 RBP7 PUS10 TIMM10B FBXL17 RBAK DPH5 ZFR ZBTB43 BCAS3 TERF1 MCT7 AURKA CD38 ITPR3 ELOA
TIMM21 PLK1 ADAM9 THAP5 RABIF OSBPL7 TOR2A ZNF180 RCHY1 DNAJC15 MTARC2 ZNG1 NMD3 LRRFIP1 SLC37A2 JMJD8 KBTBD7 ASXL1 MICALL1 ZBTB11 STK3 POLD1 ASPDH SLC38A12 CLASP1
SLC30A9 ATOX1 HCFC2 DYNC2I2 AMZ2 MCUR1 EDRF1 PIGX DGKD WIPF2 INO80B PLK2 CAMSAP2 AMPD3 NCOA4 LOC100523244 CEP76 ZC3H3 SOX7 UBAP2 CARMIL2 AP3S2 CAMTA2 PDE8A NUAK1
XPOT CD8B KATNIP PLPBP C16orf91 LOC100524144 SLC41A2 CKAP2 SPRY2 SGO2 KIF1C PCF11 EML4 OGFOD3 RASGEF1B FAM193B DUSP6 MTMR12 SLC66A1 GNL3 BLOC1S2 USP16 TTK ALG10 LRRC32
PCIF1 HELQ RPA2 POGK SPATS2 AKAP10 CHMP6 LTBP2 BLK SEC23B CDC27 MAP2K5 CH25H EBF3 PTPN7 PAN2 NDE1 INTS12 MTFR2 DENND5A SERINC3 CCDC62 DBF4B PLIN3 TPRKB
COG8 PTPN4 CHST2 FIP1L1 ZNF584 UBE2F LOC106510284 DYRK3 ADCK2 TTC19 CRELD2 SLC35F5 XPO7 WASHC1 DHX29 CAMK2D COQ2 HAUS1 IGFBP2 LOC100522887 PHC1 GLI4 TJP1 HIBCH LOC100515643
TMEM86A MLST8 LCAT ITPR2 PRADC1 ZNF839 MRPL46 KDSR MORC3 TPP1 METTL14 OSGIN2 NIN ZMIZ1 PIK3R5 ATAD2B SLC49A4 ASAH1 RC3H1 ZNF512 JAK2 IL34 VPS35L SCAP TOGARAM1
ERG SMPD2 MCMBP RDH11 EIF4ENIF1 PCYOX1 SIRT4 WDR62 ATIC LOC100516001 LOC100157391 ROGDI BCAR1 RAB11FIP3 LOC100621389-2 GALNT10 PPP1R2 ARL5B MANSC4 CTDP1 C11orf54 BMPR2 IFT46 TTC14 FN3KRP
CCDC14 NF1 RINL GAA ELF2 TRAPPC12 ARHGAP5 RABEP2 HDDC3 TPRA1 PEX3 TGFBR3 SLC22A17 METTL8 STK38L SKA3 TRIP11 ASRGL1 HP YBX3 WWP2 ARHGAP12 SGSM2 TRIM13 NAA30
HEMK2 RNPEPL1 MIER3 SZRD1 TNK2 TMEM9 TMEM260 ESYT2 COG7 ZHX1 RCOR3 DESI1 PGAP1 CTNND1 BIRC6 POLR2C TBL2 STEAP3 HERC1 TEK SLC15A4 PLGRKT FADS3 NBL1 MVK
I3L7K4_PIG RNGTT NCALD CYB561D2 CHEK1 HMMR FGR TSEN15 PTGDR2 KLF7 ZNF281 AGAP2 AKIP1 RABGEF1 PUS7L STAMBP LACTB ABHD18 KATNAL1 ZNF175 TMEM168 PAPOLG ZNF7 RCOR1 PPID
ORMDL1 RRP36 NDUFA5 FYTTD1 METTL5 CDK19 EZH1 DXO MMP19 ESYT1 ODF2 CRY1 DNMT3B C5orf30 LRR1 TMEM263 TM9SF4 COG2 TBC1D10B MAMDC4 KMT5A RHBDF2 CPEB4 RIN3 TNFAIP1
ERI1 POLR1C NPEPPS PDIK1L PEDS1 LNPK CCDC34 CYBC1 ATRIP CHMP1A KLC2 ZNF385A CCAR2 POLR2K PPP2CB FOXRED2 MPDZ IBA57 CCNDBP1 INO80D TNS3 MRPS22 NOTCH2 SMIM8 GATA3
RBBP5 RTCB CCM2 CDYL2 ARAP3 FGFR1 XPNPEP1 NUP42 RPS6KC1 BOD1 POGLUT3 APIP KLC4 TRAM2 CHUK SMARCC2 FBRSL1 PLA2G4A FOS ZBTB10 TNKS TMEM120B DDX52 ARHGAP23 ST3GAL2
RXYLT1 SLC30A6 N4BP2 ZFYVE1 MARF1 LMBR1L YARS1 EP400 CEP85 SLC33A2 ACOX3 NHLRC2 HARS2 PEX16 BUB1 ACADL MED10 LOC100522401 INPP1 KAT6B PLCL2 CBLL1 CCNE1 OAZ3 SAP130
SEPHS1 UBE3A CTCF INTS11 C1orf74 NBR1 KMO SLC4A2 ABCE1 UBXN2A DPY19L3 ITPR1 VPS8 OAS1 RASAL2 MACO1 ULK3 CDC20 MDP1 BMP4 SETD2 ZNF572 ARRDC3 FAM171B TICAM2
IDH3B SLC35B2 PMAIP1 STK40 NFIL3 ZNF134 RTTN COX16 EPC2 PPIP5K1 UQCC3 MCPH1 MRTFA C14H12orf43 SHB SLC25A16 UXS1 NELFE SDC2 BCAP29 TRAIP RPS6KA4 MAPK1IP1L SUSD3 KDM5A
FASN CNPY2 SLC5A6 NGDN A0A286ZYJ0_PIG SOCS1 SETD5 MYCT1 KPNA1 DAPK2 GOLGB1 TTC27 S100A12 SIRAL1 ETV5 USPL1 EHMT2 NFKBIZ AXIN2 ZRANB1 PITPNM2 GPR15 CFL2 ATP6V1H F1S983_PIG
EBNA1BP2 ELMO2 DOCK10 RNF123 VLDLR SMAP1 ZNF567 CCSER2 NSD2 PICK1 RIC1 PGGT1B UTP25 GTF2B CLTB MED26 CNOT11 NUDT22 ATAD2 CNOT3 DHX57 ERCC6 KDM5B PISD GLRX5
IFRD1 SFMBT2 SC5D SECISBP2 SAV1 GAPVD1 ACADVL XPC AHR HCFC1R1 BCAT2 AKAP7 SGMS1 NUP160 NR2F6 RNF14 DNAJC8 MRPL54 PARS2 TOMM34 GTPBP4 RBKS TPCN1 LOC100519675 MAD2L1
SPPL2B FBLN5 PLCG1 RBM18 SUCO SPTY2D1 STARD3 ARL6IP4 WAPL ATF5 PDCL SENP2 SAMHD1 CSRP2 SLC27A1 SLC8B1 GART DNAJC28 RPP40 CHKA UBR2 RND1 MRPL38 EFL1 TVP23C
CD300C S1PR4 TEX2 KANSL2 ENPP4 IST1 HPSE NCAPG ZNF652 ST3GAL5 OBI1 TICAM1 LEMD2 ABHD6 TENT5C TIAM1 TSLIG1 TIMM50 LARP1 LTV1 CHML RRP8 POLM DDOST FAABTP
ABCB1 RAB11FIP1 ERMARD RILP ADRA2A HACL1 MRPL10 TC2N ORMDL3 DNAJC14 COPA KIFC1 RAB3GAP1 F1S985_PIG KIF13B ZNF76 PFKFB3 NAGLU GINS4 CCNYL1 SAMD8 ALDH2 YLPM1 MRPL50 VAV2
LAPTM4B ZCCHC24 TELO2 DTD2 GPR108 SYTL1 NAA15 CRYBG1 CIPC SLC25A24 ABHD12 SSBP4 YTHDF2 MTERF1 CDC73 HDAC1 NDUFAF2 RBMS2 LEO1 AACS LIX1L MED28 NCBP3 ZBTB32 SIRPB2
TTC3 NSUN5 CAMK4 RRP9 HSF1 ARHGAP29 MTMR9 MDC1 ATP2B1 PPP1R35 COL15A1 LOC100519314 IL18BP RBM15B RGL1 MAN1C1 GTF2H1 DYRK1B RNF111 TMEM128 MFSD6 FYCO1 FRMD4B CRISPLD2 DLL1
MRPS28 EXOC6 SIRT3 COQ4 GMPS MRPL32 FAIM C8orf82 VPS45 F1SMH2_PIG SH2B2 SYNPO2 ANAPC13 RANBP17 PPP1R7 ST6GALNAC2 BET1 ZCCHC7 F2R SARM1 PRMT5 ZNF830 VKORC1L1 BCKDK SLC4A7
ZNF366 ASCC3 BICRA VCF1 THUMPD1 MUL1 DHX40 INTS1 GPN3 COL5A2 VPS35 FOLR2 KHDC4 PUM2 ZNF283 NIF3L1 HSDL2 HEXIM2 PNPLA6 SMPD4 TRIM27 MAP4K4 PPIG PIM3 SLC25A32
UBE2Z GTF3A PRKRA CCND1 AFF1 VPS26B C9orf64 HEXB HRH4 ABHD11 PRKAB1 MCFD2 BLVRA RUNX2 TCAIM PRKCZ ELK4 ARNT UBN1 TRIM33 TMEM98 NUDT18 CCL20 BAHD1 LMBRD1
ALDH1A1 HPCA RMI2 UGDH CETN3 MARK4 ITGB5 MAP7D1 ABI3BP TRAPPC3 LOC100515348 CMTR2 ARHGAP24 ATXN10 ENPP6 RUNDC1 ICE1-2 ZNF384 HERC2 PPP6R3 VMA12 RBM4B LDHD RASA3 CMAS
ABHD3 ABCC1 COPG2 RBSN DUSP3 ARV1 ANKH ABCF3 MSR1 LOC110259265 BRD8 ADPGK EOGT ADAP2 GEM PDZD8 ZNF24 THAP4 AGA A0A5G2QVQ2_PIG TCAP HSH2D SERPINE2 PPP2R2A MPPE1
HECTD3 PTOV1 ULK1 CIT MAP3K3 GARRE1 SQOR PDLIM2 NCOR2 ATL2 SLC2A3 RBM27 SLC25A27 ADO LMNA NIP7 ETS2 SWT1 MMP14 BNIP3 RNMT C5AR1 ASIC3 BTBD19 RAB37
ALG2 PAFAH1B3 SCRN3 DCUN1D2 JUP PTGS1 GINM1 MGAT5 PDSS2 AP1S1 SLC25A11 JMJD4 PPP3CB FHIP2B PKDCC SYPL1 ATXN2 PKP2 SAFB2 PPFIA1 P3H1 HK3 PGGHG MIB2 ST6GALNAC6
PNPLA2 SMAD1 UCK1 TTC31 NDRG2 PPM1F ADAR GDF9 NT5C RNASEH2A BCL10 SH3BP2 C7orf50 ITGB4 MTSS1 KIF3B TTC39C PROCR PURA ISG20L2 AMIGO2 RRN3 LRRC28 HAUS8 MS4A2
TAB1 FAM110D GGPS1 TBC1D15 NRP1 SLC1A5 SERTAD1 TRMT10A IRF7 GCLC TRIP4 SKIC2 FOXP4 TCEANC2 ZFP28 GIPC1 NFKBIB AEBP2 SLC35A5 ZNF787 TBC1D9B NAGPA SRPK1 COMMD1 POLE
LOC100515837 PLAAT3 ALB SLC15A2 TBC1D8 XRCC5 CST7 ZNF18 PSMG3 EED ABCC5 EIF2AK4 ZNF280D PWP1 MAPDA ATP11B ERP44 SQLE VSIR CNTROB AAMP CTSL GASK1B GLIPR2 SLC23A2
DNPH1 JARID2 ISOC1 LYVE1 PLAC9 ARF5 TACC1 AARS1 POM121C CD72 SMYD4 PPM1A GGA3 NFS1 LAMTOR2 DES TRIM44 ACVR1 ZNF576 PNKD ANKRD49 ASH2L SLC61A1 INTS5 NDUFA6
MARCHF9 DROSHA SREBF2 GET1 RPP25 ANGPTL2 PYGO1 CPT2 OTUD4 TTLL12 MXI1 TNFRSF1B PIGQ UBE4B SYNJ1 SLC39A6 TRAF4 CCNC SIKE1 GAS7 HNMT FSCN1 PPP1R21 C18orf25 CSGALNACT1
HCK DTD1 PDLIM4 FBXO25 FNDC3B UTP20 NUTF2 EHD2 PRMT9 ERGIC2 USE1 PWP2 SCFD1 AKNA CASQ1 TOPORS DCAF11 CLPX CLASRP UTP18 WDFY1 CPE WARS2 I3LLG5_PIG WRAP73
C5orf22 SEMA3D LARP4 RNF40 AKAP5 MCUB MYCBP2 MND1 C9orf85 SPINDOC PSPC1 ZC3H15 KLF9 RPP38 ADIPOR2 VHL CMSS1 ZNF768 ENTPD7 TOP3B YJU2B PRRC1 CCDC88C WDR33 ATXN7L2
TICRR MBOAT7 LOC100626988 MBTPS1 FLT4 SPTBN1 EEF2K XAB2 KDM3B MBIP PODN ATL3 LDB2 HDAC10 HIGD1A NPRL3 NELFB ZBTB35 CXXC5 ASB8 SLC25A1 APBB1 SPAST DPYD F1RN91_PIG
TAOK2 QTRT1 IRAK4 CALCOCO1 MIX23 EPHX1 BOK AP3D1 SNRPN HEATR5A IFT88 NASP PXYLP1 RDH10 CDR2L DYNC1LI1 VASH1 RAB22A FERMT2 GRAMD2B GATAD2B ZNF326 APLP2 PHF14 ATAD3A
STOM DDIT3 GOT2 ANKZF1 TLR10 GGT1 SERTM1 UNC93B1 ZNF518A MORC2 ZNF408 TBC1D31 ARRDC4 GSTA4 AKAP8L PREPL PYURF USF3 MRPL39 DOK2 GPALPP1 AMBN BTBD7 WDR36 QSER1
SNX11 PTGR1 TTC17 NEMF MATN4 TEC ANAPC2 IRGQ GALNT18 PARG SLCO2B1 GUCY1B1 SPRTN LOC100626015 UBE2L6 TRIM52 ZBTB17 KAT5 MYOM2 CGAS MPHOSPH10 DECR2 LOC100627241 RHOT1 ENTPD1
CBL ELAC1 IL11RA TIPARP C11orf1 PNO1 FUT1 AHI1 DDX1 DUSP14 PARD3 IKZF5 LSM6 MELK FBXO28 ZNF341 MFN2 MKRN1 PTGES FEN1 MFSD11 CHD1 TWF2 TIPRL KPNA3
LOC100525275 TMX3 IER3 SRCAP PDE4D TMUB2 MAP3K12 CS GCFC2 CEP295 FBXW5 KRAS CHID1 DGUOK MLX ZNF197 SCAPER INCENP CA9 TNPO3 TAF13 C2CD3 RFT1 DEPDC5 PPRC1
TMED3 LAMB1 PIK3R4 GBF1 ACER3 RALGAPA2 CDC14A UBE2K ZCCHC8 ABHD17C ACTR6 MBD1 CD244 BBLN PPP1R15A TMEM214 PIK3C2B ASB6 DNAJC21 CENPS ELP1 EIF2AK1 PHF23 PCYOX1L LEPROT
RNF44 ABCA3 ADGRF5 TMEM161B PIAS4 GNB5 IFIT1 UBR7 AHNAK PRELID3B NOLC1 CCDC90B SARS2 B4GALT7 CPAP SIL1 C16orf87 MLLT3 RIPK3 LOC100736566 DNTTIP1 RYK OGFOD1 CHSY1 CEP55
EIF2S1 PUSL1 PTPRE SELP RPAP3 GATA6 NOB1 MIDEAS ANKLE1 PRUNE1 TMCC1 RIOK2 CIAO1 CSNK1G1 CXCR6 GPR137B MBD5 HSBP1 PUS7 STING1 PLEK RRP7A WDR81 MAPRE3 U2AF1L4
I3LA07_PIG VPS13B DHX8 TRPM7 TENT4A TRIO SEMA4F NCOA1 MTFP1 TMX4 DENND10 PDK2 CEP152 POLR3E TMEM42 CCDC137 STRN TROAP TENT5A TMEM245 FRS2 USP28 VTA1 MEOX1 RXRB
COL1A2 CNIH1 QDPR JPT2 SCG5 NDUFAF1 LOC100522130 MSANTD4 UBXN7 PRNP CDC42EP4 PDLIM1 LCMT2 RTN4 OXSR1 IL17B ICAM1 DFFA IGFBPL1 TKFC RRP1B ICE1 HABP4 NHERF2 MAN2C1
TIE1 TUBG2 DDX31 HLTF ZRANB3 WDR12 KCNQ5 DNAJC24 DEPP1 INTS13 MYO5A ELP2 NUDT16L1 ZEB1 SMG9 BANP DICER1 HDAC5 MAGEF1 ZFC3H1 MTG1 PPHLN1 CCNT2 LEMD3 ASAP1
ZWINT ALS2 TIRAP OSGEPL1 TEAD2 TAF4B BCCIP MED21 ATAT1 UBQLN4 HERC4 HPGD CDIPT WRAP53 ISCA2 TMEM184B TRIT1 ERCC3 CHIC2 TOX4 ADSS2 PLK3 MCU CD151 PDGFRL
SIRT2 CDC37L1 B3GALNT1 ATG12 RAMP1 COL12A1 ZBTB48 ZFAND2B KIFBP ZFP1 C2 CAPRIN2 LOC100523789 CENPP AP2B1 SOS2 CWC25 NPW GGACT THBS1 ENOPH1 MAFK UBC EBAG9 TET3
SMU1 IQCC IDH3A ITIH5 TSC1 SNX9 SLC9A8 HSD17B4 RCL1 PSAT1 POC5 ZYG11B C12orf49 MBD3 WDR41 TJP2 MCEE LENG1 LOC100620532 KSR1 ZFP30 A0A5G2QCF0_PIG TIPIN ITPK1 HSPG2
CEP70 PKIA RHOQ TMEM208 ECHS1 NUP98 ZNF646 MADD ABHD10 MMP2 ADGRE4 FAM185A TMEM101 SPPL2A LYRM7 RALGPS2 EDEM3 BRPF1 TRIM24 GMPPA ANAPC5 TST SERTAD2 ADAM17 CCDC6
HOMEZ TNC VPS13D F1SQI2_PIG CUL9 MTCH2 A0A287AZS3_PIG RGS14 QSOX1 LINS1 NCAPD3 RFC5 MTHFD2 LOC100515551 RGS4 GATD3 IFI35 RCC1 RBPMS F3 C6H1orf174 CCNJ CEP120 NUBP2 DPP8
KAT8 AAMDC TESK1 GOLGA2 CRELD1 FAM91A1 S1PR3 CRBN VPS26A SAMM50 COQ10B EPB41L2 CFAP298 CIBAR1 PCBP4 ZBTB18 SLX4 C1orf131 AASDHPPT KIF23 LOC100627222 LOC102158693 SH3D19 AZIN1 LPCAT4
PILRA NFE2L1 EIF5B GPR107 ORC6 SCYL2 NPM2 MSL1 EPC1 BHLHE41 EPS8 NSMAF PHACTR2 ATF7IP2 SMARCD1 CNNM3 ZNF32 TSEN34 RRP12 NOS3 MARCHF2 SLC35F6 RNF227 PLBD2 ASNS
BRCA2 CPEB2 CRYL1 DHRS7 PBX1 ATP10D PPP3R1 ERCC5 EYA3 COMMD9 APC KBTBD2 DPEP2 BOLA3 PDP2 TSPAN5 C3H2orf42 RGS3 VDAC3 IMPA1 SEMA6A BMAL1 CUL4B MLEC CCAR1
MICOS13 PANK4 SNRNP25 NXT1 ATXN7 PYGL THEMIS2 CDKN2C SEC22A UHRF1 ANG CDK4 POLI VPS26C RGS5 KTN1 MARK2 FAM20A SUZ12 APBB3 FAM111A CCNY PEX7 RAB2B PRDM8
GTF3C4 NEK7 TP53INP1 SHOC2 CAVIN2 PPP1R13B MIMS2 RCN2 SLC9D1 NUAK2 GSPT1 KLRG1 SNAPC3 PEX14 PIK3CG POGLUT1 CEP78 S100A8 BRCA1 WRNIP1 PXK ID1 CRHBP ALDH1A2 MCCC1
TMEM100 DENND1C APOC3 MCRS1 HDAC9 IL10RA TMEM33 ARID4A NOP14 KPTN SLC30A7 CCSAP KMT2C LOC396905 TIPE3 RFC4 GINS3 CMPK1 ACADSB GHITM TBCD DPYSL2 ALDH7A1 TINF2 WHR1
FCF1 POFUT2 ACAA1 NLK GPATCH2L ZXDC SERPINB6 WDR48 PCNX1 NAA35 NOAZFP SRP9 CHAF1A RABL2B TTF2 YTHDC2 KDELR3 CDC14B BCL2L13 PDE12 LIMK2 MRPS17 NDUFAF5 RBM19 NDUFAF4
MIER2 PRF1 CPQ IFT43 RPS6KB2 NUDT2 CCDC71 HYCC2 IFIT2 AKAP12 PI4K2B B3GNT3 PTPN18 F1RW79_PIG GDE1 ZKSCAN1 APH1B NSUN6 ZC3H6 ZDHHC16 METTL9 PPP2R5D LRRC57 IGF2R RHBDD1
STK16 MDM4 LZTR1 USP3 SNTB2 COIL INO80 UAP1 RMND5B TMOD3 ZNF12 MINK1 PTH1R C15orf40 ACTR10 MIIP TARS1 CDK13 PPP6R2 ENOSF1 RAP1B TARBP2 KDM1A VPS39 ACSF3
UBALD1 LIG3 POR UQCRFS1 TRAF2 C12orf29 CARM1 ZC2HC1A SFRP5 F1S0K0_PIG DENND6A SENP8 TXNDC5 GRPEL1 HPS5-2 MSC CHCHD4 ZNF189 TLK2 EXOSC4 HSD3B7 EIF4A3 KIF20A NUFIP2 CEP83
ME3 GGCX EHD4 UMPS DCN DTX3 JAG1 DCAF13 USP48 CFAP36 TIFA SORBS2 NOL4L PRPF3 GMPR2 LAMB2 NOP2 ISG20 PRR11 KBTBD8 C19orf25 USP6NL MTREX PRKCA TNRC18
DDX59 NEDD4 AGPAT1 MPHOSPH8 SPPL3 STIM2 GMCL1 C21orf91 RSPRY1 ERLEC1 DYNC1LI2 ACTR1A PHF19 CBX1 RBM8A CDC42BPB PPP2R5E ZNRD2 PNPO SMG6 AMDHD2 KRIT1 EIF2B2 CD34 WIPI1
MXRA8 FAM149B1 THAP6 KGD4 MINDY3 C6H19orf33 RETSAT ITGB1BP1 TANGO2 WEE1 DEF8 TMED5 RFWD3 METTL3 NUP133 WDTC1 NQO2 RMDN1 TTC5 CYP2U1 NHEJ1 GALNT11 RAB3IL1 FAM114A2 PARN
ENO3 IL15RA H2AX IKZF2 POLR3A PHIP ABCB10 DECR1 AP4E1 C1orf21 GZMM IFT57 CMTM6 C11orf68 HMBS BRAP ARMC8 CORO1B C2orf76 ACKR4 RPF2 TMEM184C PPOX EIF4EBP2 DNAJC19
RAD18 C1orf115 MTX2 NUP107 NCLN SIPA1L1 MYD88 NAT9 GPRC5B FBXL12 REV1 RNFT1 RAB20 GATAD1 RPP25L C1QTNF1 RASSF8 PIH1D1 METTL13 TLR2 ZSWIM6 RGL2 NDC80 HERC6 HEXA
SUSD6 A0A287BA55_PIG TRIM35 IDE TPRG1L DIP2B DGCR2 ADPRH MIF4GD UBIAD1 COL6A1 FRG1 MESD PEX2 ZNF792 ACSL3 FARS2 PRKCE PHB1 LPCAT1 ZKSCAN5 SNX19 STIL BCAR3 PAK1IP1
C2CD5 GPATCH11 LOC100514282 PPCDC ZSCAN29 CDC42EP3 TRMT61B NUP155 TMEM129 EDDM3B EXOSC8 ANKRD54 FGD4 AGPS GGA2 NOSIP CYB5R4 CELF1 SCFD2 EVI5L FAXC LOC100153598 RING1 ARSA DHX16
ITGA5 C1D IP6K1 IPO4 TNKS2 RUFY3 RBMS1 TACO1 PTAR1 FAM111B ROCK2 C16orf72 MBNL2 SIK3 ERMP1 TMEM87A ANO6 FLOT2 RNF115 FGFR1OP2 NAT10 TLR6 CCDC69 RBM6 CALCRL
FAM120B BSDC1 LOC110258087 RAB30 RPUSD3 LIMA1 ECHDC2 SUPT6H CSRNP1 POLR2D TOMM20 VAT1 LHPP EMC8 RPRD1B ZNF34 SNX24 TMEM176A SKP2 TRADD ZMYM4 SNRNP27 MLLT11 NMRAL1 METTL25
KAT2A GOPC ZNF316 FIG4 DOCK7 DHX30 PLCB2 TMEM141 IMPDH1 TECTA EMC4 RITA1 ZNF624 ZC3H4 DCAF5 SAP30 UBA6 NR3C1 PGAP6 MRI1 INSIG1 SUPT20H RHOJ USP30 NFATC2
HSPBP1 URI1 EMP3 IPO8 RASA2 FAM76B GADD45GIP1 TNIK DNAAF10 WDR77 TBC1D14 SPP1 RGS10 LPGAT1 ALKBH8 CASTOR1 SASH1 MPP7 SMAD3 CTSO DHX32 RARRES1 ARID3B OLFML3 PBXIP1
UBE2J2 PGM1 RAVER2 ACTR5 LOC100521688 A0A287BDP1_PIG GSTO1 MEMO1 DNPEP CDKN2D C20orf27 LOC100523624 CCDC28A HMGXB3 CLOCK RBM15 MSL2 TSPAN17 EEFSEC DDX42 MAVS WWP1 TSPYL1 CENPQ ST7L
KLF11 PRDX6 INPP4A ZNF181 TNS1 ZNF346 EARS2 VRK3 CLPP TP73 MX2 KRR1 PDGFRA TNIP2 SLK TSHZ1 KDM7A ARID3A FAH TATDN3 RABEPK VPS18 PLPP3 IMP3 SUGT1
TDP2 STAP1 MASP2 TRMT11 DHRS1 RASSF7 FAM219B PARP14 ZBTB12 LRRC8A GOLGA3 ZNF671 ORC3 STARD13 EXOC4 GALT ZW10 TUBGCP6 PRKAR2A UTP6 SMIM19 PER1 SPTLC1 NARS2 PHF12
ITSN2 UGGT1 BHLHE40 HECTD4 CCND2 ZDHHC3 TTC13 NRDC SDC4 CCDC12 F1RJS7_PIG LTA F1SSK4_PIG EIF4E USP14 INTS8 DDHD2 PES1 QTMAN ZMYM2 PPP3CA BLOC1S5 MED11 MTO1 THG1L
CAB39L TIA1 GSTZ1 TTC9C TRMT2A DEAF1 MINDY1 YWHAG F1SMQ1_PIG SSBP1 LOC100523310 NR2C2 RECQL5 CD226 DDX11 AP5Z1 CCDC150 ANAPC15 NCOA5 REC114 SBK1 TLE2 IQSEC1 LETM1 HIC1
FLT1 DNMBP MAML2 ZNF200 LOC110255326 IFT25 PIP4K2B LOC100156074 USP39 NDOR1 SETDB2 LYRM1 RBM7 GOLIM4 NIPSNAP1 ANKS1A PEAR1 TEX261 ARL1 DPY19L1 C2CD2L AKIRIN2 ALKBH6 RAI14 ALG9
PPT2 ZNF322 PCK2 OLFML2A GLCCI1 CCDC32 ARHGEF12 SEPTIN8 MIS18BP1 GALNT7 GUCD1 MNAT1 VIRMA MSRB2 PHYH IDH1 FPGT UGP2 CARHSP1 FMOD CWC22 BMP2K CTPS1 MEX3C DENND3
RILPL1 ORC4 CASP8 EHBP1 SCAMP3 MGAT4B FASTKD3 MYADM ADNP2 PRXL2B IVD KCTD13 VKORC1 CMPK2 FANCI MTMR10 TMEM163 ECPAS NAPG ACSS2 ACTN1 TAC3 CBR1 NFXL1 BRPF3
GFOD2 CLEC17A FAN1 L2HGDH SEPTIN5 RABL6 HMGN4 KCTD12 MFSD1 NOSTRIN KLF6 B3GAT3 GPATCH1 ASH1L SULT1A3 FAM133B TRIM22 LAYN MRPL9 HERPUD2 SEC23A VPS54 MPND MSH3 POLR1E
DNAJC13 ARPIN SPOP C19orf53 GLUD1 LDLRAP1 LYZ MTMR4 H2AC12 SGK3 LARS2 FLNB FBXO38 ACTA1 SEC23IP USP33 ING3 MAIP1 ZNF527 ARID5A VMP1 XRN1 AGPAT5 AAR2 CHPF2
MYH7B NIT2 FANCL ABHD17B CHCHD1 EXOC6B NPTN SLC49A3 SNX30 FZD4 SELENOI THEMIS MRPS18A CILK1 SETD1B PGM5 LOC100158069 RARG BRD10 TLK1 UBR1 COL6A2 STAP2 MRPS26 SVIL
PRMT7 CARD19 GYS1 FOCAD CACTIN C8orf37 PLAA HIVEP1 ICOSLG PDE4B PRELP ELL2 PREX1 SLTM PIBF1 RUSC1 IL7 ITGA2B INTS10 LOC100516084 TACC2 MVP ST3GAL1 CD58 C2H11orf24
NOL11 TSPAN14 SCARA5 SBF2 TRNT1 LIG1 ZCRB1 LOC100739490 ST8SIA4 GNB2 CC2D1B MEX3D WDR6 ZPBP2 ZC3HC1 LMO4-2 COL4A1 POFUT4 PCED1A TMEM109 CDCA3 NECTIN2 WDR75 LPAR1 PDHX
TET2 BCR RMDN3 PSMD5 TMEM222 PHLPP1 CCDC47 CERT1 SPRED2 LMNB2 TRMT5 ZNF45 SMCR8 HIRA NAA20 LTBP3 PLA2G2D TBCCD1 NAXD KLHL2 SCD SUPT3H MRPL16 ACKR5 TAGAP
TM2D3 SLC71A1 ATE1 COX18 SH3BP1 OSBP NAPSA ASB13 ADA DAAM1 UBE2W MFNG TCN2 ACBD4 TRIM68 LMAN2L TBL1XR1 SDC3 ZFAND5 ASNSD1 AKAP9 HMBOX1 TSLIG3B PABPC4 MAN2A2
GEN1 BLTP3B PLOD1 SMC5 LPCAT3 S100A14 TNFSF11 GLB1 TREX1 HTD2 WWOX SGCG HMGCL TRAK1 MRPL48 MKNK1 SNX15 DDX56 SLC39A14 KCTD10 EMILIN2 ZFP64 SETD3 TNFAIP3 RCAN1
GOLM2 PDE7A NTHL1 YAE1 CIAO2B DCTN2 RRBP1 SMURF1 SLC25A36 IFI44 RAP1GDS1 NSRP1 COQ6 PPP1R11 I3L9K8_PIG MICU2 I3LPP0_PIG TAF5L CDH11 GNA11 PALS2 MRPL19 S100A1 CDT1 SLC35B3

Term: lymph node
Any of the rounded masses of lymphoid tissue that are surrounded by a capsule of connective tissue, are distributed along the lymphatic vessels, and contain numerous lymphocytes which filter the flow of lymph.
Identifier: BTO:0000784
Parent terms: is a lymphoid tissue; is a endocrine gland; part of immune system
Child terms with annotated genes: mesenteric lymph node (8558)
